NLRP1 (Homo sapiens): relations recorded in curated interaction databases

NLRP1 interacts with AGPAT1 (HPRD) [PMID 15174051]; APAF1 (BioGRID/HPRD) [PMID 11113115]; APOA1 (IntAct/BioGRID/HPRD) [PMID 15174051]; APOC1 (HPRD) [PMID 15174051]; APOC3 (HPRD) [PMID 15174051]; BCL2 (IntAct/DIP/HPRD) [PMID 17418785, 19223583]; BCL2L1 (IntAct/DIP/HPRD) [PMID 17418785, 19223583]; C1QA (HPRD) [PMID 15174051]; C1QC (HPRD) [PMID 15174051]; C3orf62 (IntAct) [PMID 35016035]; CASP1 (BIND/IntAct/DIP/HPRD) [PMID 12191486, 15107016, 17418785, 18511561]; CASP2 (BioGRID/HPRD) [PMID 11076957]; CASP5 (IntAct/HPRD) [PMID 12191486, 17418785]; CASP9 (BioGRID/HPRD) [PMID 11076957, 11113115]; CDK9 (BioGRID) [PMID 26209609]; CLTC (BioGRID) [PMID 26344197]; CLU (HPRD) [PMID 15174051]; CNMD (HPRD) [PMID 15174051]; CP (HPRD) [PMID 15174051]; CSNK1E (BioGRID) [PMID 26344197]; CTSL (HPRD) [PMID 15174051]; CUL3 (BioGRID) [PMID 25011449]; CUL4A (BioGRID) [PMID 30945288]; CUL4B (BioGRID) [PMID 30945288]; DNTT (HPRD) [PMID 15174051].
NLRP1 interacts with EIF2AK2 (IntAct/DIP) [PMID 22801494]; EIF6 (BioGRID) [PMID 26344197]; FAM83C (HPRD) [PMID 15174051]; FGA (HPRD) [PMID 15174051]; FN1 (HPRD) [PMID 15174051]; HERC5 (BioGRID) [PMID 34147029]; IGKC (HPRD) [PMID 15174051]; KCTD17 (BioGRID) [PMID 33961781]; KRT1 (HPRD) [PMID 15174051]; KRT16 (HPRD) [PMID 15174051]; KRT9 (HPRD) [PMID 15174051]; MACF1 (HPRD) [PMID 15174051]; MAPK14 (BioGRID) [PMID 36315050]; MOCOS (HPRD) [PMID 15174051]; NEK4 (IntAct/BioGRID) [PMID 25798074]; NLRC4 (BIND/BioGRID) [PMID 11472070, 15107016]; NOD1 (HPRD) [PMID 11113115]; NOD2 (IntAct/DIP) [PMID 18511561]; PDE4B (HPRD) [PMID 15174051]; POLR3G (HPRD) [PMID 15174051]; PTPN5 (HPRD) [PMID 15174051]; PYCARD (IntAct/HPRD) [PMID 12191486, 17418785]; PYDC2 (IntAct) [PMID 17178784]; QDPR (HPRD) [PMID 15174051]; RABEPK (HPRD) [PMID 15174051].
NLRP1 interacts with RPS27A (BioGRID) [PMID 30021884]; SAFB2 (HPRD) [PMID 15174051]; SERTAD3 (HPRD) [PMID 15174051]; SETX (HPRD) [PMID 15174051]; SMC2 (BioGRID) [PMID 26344197]; TNS3 (HPRD) [PMID 15174051]; TREH (HPRD) [PMID 15174051]; TRIM25 (BioGRID) [PMID 29117863, 34313957]; TRIM65 (BioGRID) [PMID 34512673]; TRIM68 (BioGRID) [PMID 24999993]; TTR (HPRD) [PMID 15174051]; TXNDC2 (HPRD) [PMID 15174051]; UBA52 (IntAct/BioGRID) [PMID 30021884]; UBB (BioGRID) [PMID 30021884]; UBC (BioGRID) [PMID 30021884]; WWP2 (BioGRID) [PMID 25071155]; ZBTB33 (HPRD) [PMID 15174051].
NLRP1 is in a complex with CASP1 (IntAct/CORUM) [PMID 12191486, 14681455, 17349957, 20007570, 20303873, 25879281 and 1 more]; CASP5 (CORUM) [PMID 12191486]; PYCARD (IntAct/CORUM) [PMID 12191486, 14681455, 17349957, 20007570, 20303873, 25879281 and 1 more].